Organism: Homo sapiens
Source: miEAA, GO Annotations indirect mature

microRNAs (145):
hsa-miR-4683 hsa-miR-548ba hsa-miR-4653-3p hsa-miR-27a-5p hsa-miR-6894-5p hsa-miR-6776-5p hsa-miR-6499-3p hsa-miR-6811-3p hsa-miR-513b-5p hsa-miR-6884-5p hsa-miR-6736-5p hsa-miR-485-5p hsa-miR-10a-5p hsa-miR-4457 hsa-miR-5692a hsa-miR-527 hsa-miR-6768-3p hsa-miR-6832-5p hsa-miR-3153 hsa-miR-1250-3p hsa-miR-124-3p hsa-miR-320a-3p hsa-miR-6847-3p hsa-miR-548g-5p hsa-miR-619-3p
hsa-miR-624-3p hsa-miR-676-5p hsa-miR-335-5p hsa-miR-122-5p hsa-miR-378g hsa-miR-221-3p hsa-miR-6758-5p hsa-miR-6514-5p hsa-miR-548f-5p hsa-miR-5003-3p hsa-miR-548ag hsa-miR-4534 hsa-miR-6765-5p hsa-miR-6807-5p hsa-miR-1233-3p hsa-miR-3173-3p hsa-miR-3922-5p hsa-miR-125b-2-3p hsa-miR-4767 hsa-miR-484 hsa-miR-6754-3p hsa-miR-6742-3p hsa-miR-4284 hsa-miR-7154-3p hsa-miR-6801-5p
hsa-miR-4466 hsa-miR-411-5p hsa-miR-215-5p hsa-miR-6739-5p hsa-miR-510-3p hsa-miR-193b-3p hsa-miR-1468-3p hsa-let-7c-3p hsa-miR-675-5p hsa-miR-193b-5p hsa-miR-6502-3p hsa-miR-19b-3p hsa-miR-320c hsa-miR-17-3p hsa-miR-4786-5p hsa-miR-488-3p hsa-miR-6891-5p hsa-miR-3652 hsa-miR-4756-3p hsa-miR-877-3p hsa-miR-337-3p hsa-miR-450b-5p hsa-miR-4712-3p hsa-miR-4430 hsa-miR-383-3p
hsa-miR-1915-3p hsa-miR-5587-5p hsa-miR-2276-5p hsa-miR-3148 hsa-miR-570-5p hsa-miR-4701-3p hsa-miR-6515-3p hsa-miR-6733-5p hsa-miR-214-5p hsa-miR-4716-5p hsa-miR-548aw hsa-miR-5093 hsa-miR-642a-5p hsa-miR-320b hsa-miR-4746-3p hsa-miR-324-5p hsa-miR-197-3p hsa-miR-6856-5p hsa-miR-6888-5p hsa-miR-548x-5p hsa-miR-1225-3p hsa-miR-6783-5p hsa-miR-19a-3p hsa-miR-3155a hsa-miR-3975
hsa-miR-548aj-5p hsa-miR-412-3p hsa-miR-765 hsa-miR-192-5p hsa-miR-4428 hsa-miR-223-3p hsa-miR-7977 hsa-miR-1236-3p hsa-miR-6764-5p hsa-miR-4781-3p hsa-miR-374c-5p hsa-miR-3529-3p hsa-miR-1251-3p hsa-miR-6514-3p hsa-miR-2467-5p hsa-miR-1304-5p hsa-miR-100-5p hsa-miR-1262 hsa-miR-3919 hsa-miR-6837-3p hsa-miR-766-5p hsa-miR-6749-3p hsa-miR-1277-5p hsa-miR-4668-5p hsa-miR-655-3p
hsa-miR-3135b hsa-miR-5681a hsa-miR-561-5p hsa-miR-202-5p hsa-miR-548ai hsa-miR-24-3p hsa-miR-3188 hsa-miR-6730-5p hsa-miR-34a-5p hsa-miR-4753-5p hsa-miR-8082 hsa-miR-7851-3p hsa-miR-145-5p hsa-miR-518a-5p hsa-miR-1-3p hsa-miR-3155b hsa-miR-4469 hsa-miR-764 hsa-miR-6892-3p hsa-miR-25-3p

microRNA set: pattern recognition receptor signaling pathway (GO:0002221)
